Organism: Mus musculus
Source: Mouse Genome Informatics, Mammalian Phenotype annotations of single-gene genotypes

Genes whose perturbation gives this phenotype (5):
- Msgn1 (mesogenin 1): Msgn1<tm1Wb>/Msgn1<tm1Wb> PMID:11124811
- H13 (histocompatibility 13): H13<tm1b(KOMP)Wtsi>/H13<tm1b(KOMP)Wtsi>
- Axin1 (axin 1): Axin1<Fu>/Axin1<+> PMID:17246824; Axin1<Fu>/Axin1<Fu> PMID:17246824
- Wdr35 (WD repeat domain 35): Wdr35<tm2a(EUCOMM)Hmgu>/Wdr35<yeti> PMID:21473986; Wdr35<yeti>/Wdr35<yeti> PMID:21473986
- Cdx1 (caudal type homeobox 1): Cdx1<tm1Pgr>/Cdx1<tm1Pgr> PMID:14660544

Phenotype: absent ribs
absence of all the pairs of bony structures that make up the body wall
Identifier: MP:0000151
Synonyms: absence of ribs
Parent terms: is a decreased rib number
